ZNF572 (Homo sapiens): relations recorded in curated interaction databases

ZNF572 interacts with ATOSB (IntAct/BioGRID) [PMID 32296183]; BEGAIN (IntAct/BioGRID) [PMID 32296183]; BOLA1 (IntAct/BioGRID) [PMID 32296183]; BSCL2 (IntAct) [PMID 32814053]; CADPS (IntAct/BioGRID) [PMID 25416956]; CARD9 (IntAct/BioGRID) [PMID 25416956, 31515488, 32296183]; CBY2 (IntAct/BioGRID) [PMID 32296183]; CCDC102B (IntAct/BioGRID) [PMID 25416956]; CCDC136 (IntAct/BioGRID) [PMID 25416956, 32296183]; CCDC33 (BioGRID) [PMID 25416956]; CDR2L (IntAct/BioGRID) [PMID 32296183]; CEP57L1 (IntAct/BioGRID) [PMID 32296183]; CEP70 (IntAct/BioGRID) [PMID 25416956]; CPNE7 (IntAct/BioGRID) [PMID 32296183]; DEUP1 (IntAct/BioGRID) [PMID 25416956]; FSD2 (IntAct/BioGRID) [PMID 25416956]; GAS8 (IntAct/BioGRID) [PMID 32296183]; GFAP (IntAct) [PMID 32814053]; GOLGA2 (IntAct/BioGRID) [PMID 25416956]; GPR50 (IntAct/BioGRID) [PMID 25416956]; GRN (IntAct) [PMID 32814053]; HAP1 (IntAct/BioGRID) [PMID 32296183]; HOOK1 (IntAct/BioGRID) [PMID 32296183]; HOOK2 (IntAct/BioGRID) [PMID 32296183]; HTT (IntAct) [PMID 32814053].
ZNF572 interacts with IL16 (IntAct/BioGRID) [PMID 32296183]; KATNBL1 (IntAct/BioGRID) [PMID 32296183]; KIF1B (IntAct) [PMID 32814053]; KIF9 (IntAct/BioGRID) [PMID 32296183]; KIFC3 (IntAct/BioGRID) [PMID 25416956, 32296183]; KLC3 (IntAct/BioGRID) [PMID 25416956]; KRT31 (IntAct/BioGRID) [PMID 25416956]; KRTAP10-1 (BioGRID) [PMID 25416956]; KRTAP10-3 (BioGRID) [PMID 25416956]; KRTAP10-5 (IntAct/BioGRID) [PMID 25416956]; KRTAP10-7 (IntAct/BioGRID) [PMID 25416956]; KRTAP10-8 (IntAct/BioGRID) [PMID 25416956, 32296183]; KRTAP10-9 (IntAct/BioGRID) [PMID 25416956]; LMNA (IntAct) [PMID 32814053]; LZTS1 (IntAct/BioGRID) [PMID 32296183]; LZTS2 (IntAct/BioGRID) [PMID 25416956, 32296183]; MDFI (IntAct/BioGRID) [PMID 32296183]; MEOX2 (IntAct/BioGRID) [PMID 25416956]; MID2 (IntAct) [PMID 30886144]; MLLT3 (IntAct/BioGRID) [PMID 32296183]; MTUS2 (IntAct/BioGRID) [PMID 25416956, 32296183]; NDEL1 (IntAct/BioGRID) [PMID 25416956]; NEFL (IntAct) [PMID 32814053]; NF2 (IntAct) [PMID 32814053]; PRPH (IntAct/BioGRID) [PMID 32296183].
ZNF572 interacts with REL (IntAct/BioGRID) [PMID 25416956]; SPAG5 (IntAct/BioGRID) [PMID 32296183]; SPRED1 (IntAct) [PMID 32814053]; TFIP11 (IntAct/BioGRID) [PMID 32296183]; TRAF1 (IntAct/BioGRID) [PMID 25416956]; TRAF2 (IntAct/BioGRID) [PMID 32296183]; TRIM27 (IntAct/BioGRID) [PMID 25416956]; TRIM54 (IntAct/BioGRID) [PMID 25416956, 32296183]; VIM (IntAct/BioGRID) [PMID 32296183]; WFS1 (IntAct) [PMID 32814053]; WTAP (IntAct/BioGRID) [PMID 32296183]; YJU2B (IntAct/BioGRID) [PMID 25416956, 32296183]; ZBTB1 (IntAct/BioGRID) [PMID 25416956]; ZBTB8A (IntAct/BioGRID) [PMID 32296183]; ZNF165 (IntAct/BioGRID) [PMID 32296183]; ZNF250 (IntAct/BioGRID) [PMID 32296183]; ZNF383 (IntAct/BioGRID) [PMID 32296183]; ZNF417 (IntAct/BioGRID) [PMID 32296183]; ZNF57 (IntAct/BioGRID) [PMID 32296183]; ZNF774 (IntAct/BioGRID) [PMID 32296183]; ZNF835 (IntAct/BioGRID) [PMID 32296183].